Organism: Homo sapiens
Source: singleCellBase
Tissue: Skin

Markers, PMID 31425970 (10):
- KRT6B (keratin 6B)
- GAPDH (glyceraldehyde-3-phosphate dehydrogenase)
- SERPINB4 (serpin family B member 4)
- S100A9 (S100 calcium binding protein A9)
- KRT16 (keratin 16)
- RPS10 (ribosomal protein S10)
- SERPINB3 (serpin family B member 3)
- ENO1 (enolase 1)
- KRT6A (keratin 6A)
- TUBA1B (tubulin alpha 1b)

Cell type: Inner bulge, Skin
Papers: Single-cell RNA sequencing reveals cell type-specific HPV expression in hyperplastic skin lesions
